# MP_MACROCYTIC_ANEMIA

Organism: Mus musculus
Source: MSigDB 2026.2.Mm, Mammalian Phenotype Ontology

deficiency of red blood cells in which the remaining circulating erythrocyte corpuscular volume is larger than normal; most commonly due to megaloblastic anemia, or a deficiency of either vitamin B12 or folic acid

Members (19):
Cdk5rap2, Eif2ak1, Fbxo7, Flvcr1, Kit, Kitl, Pdgfb, Polg, Rpl5, Sf3b1, Slc4a1, Smap1, Snai2, Tfr2, Tmcc2, Tnfsf11, Tpi1, Trp53, Zfp574

Exact source: MP:0002811
